# NONMMUG030290

Organism: Mus musculus
Source: miEAA, NPInter mature

microRNAs (7):
mmu-miR-183-5p, mmu-miR-409-3p, mmu-miR-431-5p, mmu-miR-452-3p, mmu-miR-493-3p, mmu-miR-544-5p, mmu-miR-760-3p
